night blindness
Xenopus tropicalis, Alliance of Genome Resources disease annotations

A retinal disease that is characterized by difficulty or the inability to see in relatively low light.

Identifier: DOID:8499
Synonyms: nyctalopia
Parent terms: is a retinal disease; is a Vision Disorders
Child terms with annotated genes: hereditary night blindness (16)
Evidence codes: IEA electronic annotation

Associated genes (6):
- gnat1 (guanine nucleotide binding protein (G protein), alpha transducing activity polypeptide 1): implicated via orthology, IEA based on GNAT1 (Hsa)
- grk1 (G protein-coupled receptor kinase 1): implicated via orthology, IEA based on GRK1 (Hsa)
- nyx (nyctalopin): implicated via orthology, IEA based on NYX (Hsa)
- rdh5 (retinol dehydrogenase 5): implicated via orthology, IEA based on RDH5 (Hsa)
- rho (rhodopsin): implicated via orthology, IEA based on RHO (Hsa)
- rlbp1 (retinaldehyde binding protein 1): implicated via orthology, IEA based on RLBP1 (Hsa)

Further genes annotated to more specific terms (12):
- cabp4 (calcium binding protein 4)
- cacna1f (calcium channel, voltage-dependent, L type, alpha 1F subunit)
- gnb3 (guanine nucleotide binding protein (G protein), beta polypeptide 3)
- gpr179 (G protein-coupled receptor 179)
- grm8l (glutamate receptor, metabotropic 8 like)
- gucy2d (guanylate cyclase 2D, membrane (retina-specific))
- lrit3 (leucine-rich repeat, Ig-like and transmembrane domains 3)
- pde6b (phosphodiesterase 6B)
- sag (S-antigen visual arrestin)
- slc24a1 (solute carrier family 24 member 1)
- trpm1 (transient receptor potential cation channel subfamily M member 1)
- trpv3 (transient receptor potential cation channel, subfamily V, member 3)
